NYAP2 (Homo sapiens): relations recorded in curated interaction databases

NYAP2 interacts with ACOT9 (BioGRID) [PMID 21946561]; AGFG1 (IntAct/BioGRID) [PMID 25416956]; ARHGAP26 (BioGRID) [PMID 21946561]; CYFIP1 (BioGRID) [PMID 21946561]; CYFIP2 (BioGRID) [PMID 21946561]; FYN (IntAct) [PMID 31413325]; HDAC6 (BioGRID) [PMID 33961781]; MORN4 (IntAct/BioGRID) [PMID 25416956, 33961781]; NCKAP1 (BioGRID) [PMID 21946561]; NR3C1 (BioGRID) [PMID 31182584]; PIK3R1 (IntAct/BioGRID) [PMID 21946561, 26496610]; SEMG1 (BioGRID) [PMID 33961781]; SNX27 (BioGRID) [PMID 34315543]; SUFU (BioGRID) [PMID 33961781]; VIRMA (BioGRID) [PMID 29507755]; WASF1 (BioGRID) [PMID 21946561].